GO term: IAA-amino acid conjugate hydrolase activity
Species: Arabidopsis thaliana
Database: Gene Ontology annotations
Description: Catalysis of the cleavage of the amide bond between IAA (auxin) and the conjugated amino acid.
Identifier: GO:0010178
Parent terms: is a hydrolase activity, acting on carbon-nitrogen (but not peptide) bonds
Child terms with annotated genes: IAA-Ala conjugate hydrolase activity (5); IAA-Phe conjugate hydrolase activity (1); IAA-Leu conjugate hydrolase activity (1)
Aspect: molecular function
Evidence codes: IDA direct assay; ISS sequence or structural similarity

Genes annotated directly (3):
- ILL2 (IAA-leucine resistant (ILR)-like 2): enables, IDA PMID:11923288
- ILL3 (IAA-leucine-resistant (ILR1)-like 3): enables, ISS PMID:10072397
- ILL5 (IAA-amino acid hydrolase ILR1-like 5): enables, ISS PMID:10072397

Further genes annotated to more specific terms (3):
IAR3, ILL1, ILR1
